Organism: Homo sapiens
Source: Enrichr library DisGeNET
Set type: genes associated with a disease
Resource: https://www.disgenet.org

Genes (186):
NDUFS1, TIMMDC1, TRMU, CNR2, SET, IVD, HTR3D, SLC6A8, CYP11A1, HNF1A, CYP2E1, HTR3A, LPL, SLC12A1, GSTM1, ATP6V0A4, GLA, SRY, MPV17, MMAA, BCKDHA, NDUFB3, F12, AVP, ABCC8,
GSTP1, ACADM, GALE, CASP8, TYMP, NDUFS2, MMUT, TACR1, NR3C2, UCP2, ASS1, ELP1, CYP2D6, SSR4, POLG, SLC22A5, TP53, GHSR, FASLG, NDUFAF5, XPC, HSD3B2, NAGS, HTR3C, BRAF,
GSTT1, SAA1, TMEM126B, HLCS, MMS19, MPI, OPRM1, EXO1, SAR1B, CPT2, DROSHA, OR2AG1, ERCC4, ASPG, SLC7A7, S100A8, DCAF7, UGT1A1, MAPK3, TAC1, ALG11, PPOX, MARCHF5, HMBS, PPM1D,
COMT, NDUFV2, NDUFS6, CPOX, ARG1, CASP3, RRM1, MVK, BTD, FAS, CASR, ACAT1, TUBB3, MCCC1, KCNJ1, HMGCS2, CYP24A1, CD160, TCN2, MEN1, SERPING1, NDUFS4, SUGCT, ETFDH, CDH23,
CASP9, DGAT1, RRM2B, PMM2, ST3GAL5, ACSF3, OTC, NDUFA1, ACADL, SMPD1, PDE4D, PDE4A, MLYCD, CPS1, ERCC1, IFNG, CDH15, SLC17A5, ERCC2, PCCA, GCDH, MSH2, ACADVL, NDUFV1, ATRX,
CTNNB1, FLNA, ZEB2, MME, AIP, NDUFAF1, HNF4A, AQP2, PCCB, ALPL, OPLAH, SCNN1B, CYP11B2, NDUFB9, MCCC2, PPT1, ALDH18A1, FOXRED1, HPRT1, GALC, DHCR7, NDUFA11, ALAD, ASL, NDUFAF2,
MET, NEUROG3, GALT, ABCB1, IFNA2, SCNN1A, TNFRSF1A, MMAB, NUBPL, AFP, NDUFAF3, PIGY, BOLA3, ALG3, MC4R, OXCT1, NDUFS3, KCNJ11, ETFB, DLD, ACP2, HADH, B3GAT1, SCNN1G, NDUFAF4,
ETFA, EGFR, AVPR2, DGUOK, DBT, LIPA, SLC1A3, BCKDHB, GNRH1, ALDOB, CTNS

Gene set: Vomiting
